Disease: duodenal gastrinoma
Species: Homo sapiens
Database: Alliance of Genome Resources disease annotations
Identifier: DOID:7959
Synonyms: duodenal gastrin-producing neuroendocrine tumor; duodenal G-cell gastrin producing tumor; gastrinoma of duodenum; malignant duodenal gastrinoma
Parent terms: is a duodenum cancer; is a small intestine neuroendocrine neoplasm; is a gastrinoma
Evidence codes: IAGP association of genotype and phenotype

Associated genes (1):
- MEN1 (menin 1): implicated, IAGP PMID:17135306
